neurodegeneration with brain iron accumulation 5
Mus musculus, Rat Genome Database disease ontology annotations

A neurodegeneration with brain iron accumulation that has material basis in X-linked dominant inheritance of mutation in the WDR45 gene on chromosome Xp11.23.

Identifier: DOID:0110739
Synonyms: BETA-PROPELLER PROTEIN-ASSOCIATED NEURODEGENERATION; BPAN; NBIA5; SENDA; STATIC ENCEPHALOPATHY OF CHILDHOOD WITH NEURODEGENERATION IN ADULTHOOD
Parent terms: is a X-linked dominant disease; is a neurodegeneration with brain iron accumulation
Evidence codes: IAGP association of genotype and phenotype; ISO sequence orthology

Genes annotated directly (1):
- Wdr45 (WD repeat domain 45): IAGP from MouseDO; ISO from OMIM; ISO from ClinVar PMID:16199547
